Organism: Homo sapiens
Source: DGIdb

Targets (55):
- PTEN (phosphatase and tensin homolog): ClearityFoundationBiomarkers, JAX-CKB
- MAP4K4 (mitogen-activated protein kinase kinase kinase kinase 4): DTC
- YES1 (YES proto-oncogene 1, Src family tyrosine kinase): DTC
- MAP2K2 (mitogen-activated protein kinase kinase 2): DTC
- EPHB4 (EPH receptor B4): inhibitor; ChEMBL
- EPHA8 (EPH receptor A8): inhibitor; ChEMBL
- EPHA3 (EPH receptor A3): inhibitor; ChEMBL
- ACVR1 (activin A receptor type 1): DTC
- EPHB6 (EPH receptor B6): inhibitor; ChEMBL
- KRAS (KRas proto-oncogene, GTPase): ClearityFoundationBiomarkers
- EPHB1 (EPH receptor B1): inhibitor; ChEMBL
- EPHB3 (EPH receptor B3): inhibitor; ChEMBL
- IDH1 (isocitrate dehydrogenase (NADP(+)) 1): JAX-CKB
- MTOR (mechanistic target of rapamycin kinase): DTC
- KDR (kinase insert domain receptor): inhibitor; ChEMBL, ClearityFoundationClinicalTrial, DTC, GuideToPharmacology, MyCancerGenome, MyCancerGenomeClinicalTrial, PharmGKB, TALC, TTD, TdgClinicalTrial
- SRC (SRC proto-oncogene, non-receptor tyrosine kinase): inhibitor; ChEMBL
- FLT1 (fms related receptor tyrosine kinase 1): inhibitor; ChEMBL, ClearityFoundationClinicalTrial, DTC, MyCancerGenomeClinicalTrial, TdgClinicalTrial
- CYP3A4 (cytochrome P450 family 3 subfamily A member 4): PharmGKB
- MAP2K1 (mitogen-activated protein kinase kinase 1): DTC
- ERBB3 (erb-b2 receptor tyrosine kinase 3): inhibitor; ChEMBL
- RET (ret proto-oncogene): inhibitor; CGI, CIViC, ChEMBL, ClearityFoundationClinicalTrial, DTC, DoCM, GuideToPharmacology, JAX-CKB, MyCancerGenome, MyCancerGenomeClinicalTrial, OncoKB, PharmGKB, TALC, TTD, TdgClinicalTrial
- TYRO3 (TYRO3 protein tyrosine kinase): DTC
- MAP4K5 (mitogen-activated protein kinase kinase kinase kinase 5): DTC
- EPHA5 (EPH receptor A5): inhibitor; ChEMBL
- ABL1 (ABL proto-oncogene 1, non-receptor tyrosine kinase): CGI, DTC
- LCK (LCK proto-oncogene, Src family tyrosine kinase): DTC
- ALK (ALK receptor tyrosine kinase): DTC, JAX-CKB
- ROCK2 (Rho associated coiled-coil containing protein kinase 2): DTC
- AXL (AXL receptor tyrosine kinase): DTC
- ERBB2 (erb-b2 receptor tyrosine kinase 2): inhibitor; ChEMBL
- HTT (huntingtin): DTC
- BTK (Bruton tyrosine kinase): DTC
- PDGFRA (platelet derived growth factor receptor alpha): DTC
- LRRK2 (leucine rich repeat kinase 2): DTC
- ATM (ATM serine/threonine kinase): JAX-CKB
- EGFR (epidermal growth factor receptor): inhibitor; ChEMBL, ClearityFoundationBiomarkers, ClearityFoundationClinicalTrial, GuideToPharmacology, MyCancerGenome, MyCancerGenomeClinicalTrial, PharmGKB, TALC, TTD, TdgClinicalTrial
- FLT4 (fms related receptor tyrosine kinase 4): inhibitor; ChEMBL, ClearityFoundationClinicalTrial, MyCancerGenomeClinicalTrial, TALC, TdgClinicalTrial
- EPHA10 (EPH receptor A10): inhibitor; ChEMBL
- EPHA6 (EPH receptor A6): inhibitor; ChEMBL
- APC (APC regulator of Wnt signaling pathway): JAX-CKB
- EPHA7 (EPH receptor A7): inhibitor; ChEMBL
- ERBB4 (erb-b2 receptor tyrosine kinase 4): inhibitor; ChEMBL
- EPHA4 (EPH receptor A4): inhibitor; ChEMBL
- FYN (FYN proto-oncogene, Src family tyrosine kinase): DTC
- EPHA2 (EPH receptor A2): inhibitor; ChEMBL
- GMNN (geminin DNA replication inhibitor): DTC
- FGFR1 (fibroblast growth factor receptor 1): DTC
- LTK (leukocyte receptor tyrosine kinase): DTC
- MAPK14 (mitogen-activated protein kinase 14): DTC
- PTK6 (protein tyrosine kinase 6): inhibitor; ChEMBL
- PDGFRB (platelet derived growth factor receptor beta): DTC
- AURKB (aurora kinase B): DTC
- EPHB2 (EPH receptor B2): inhibitor; ChEMBL
- TEK (TEK receptor tyrosine kinase): inhibitor; ChEMBL
- EPHA1 (EPH receptor A1): inhibitor; ChEMBL

Compound: VANDETANIB
